Disease: Airway Obstruction
Species: Homo sapiens
Database: Rat Genome Database disease ontology annotations
Description: Any hindrance to the passage of air into and out of the lungs.
Identifier: DOID:9005700
Synonyms: Airway Obstructions; Choking
Parent terms: is a respiratory failure
Child terms with annotated genes: Nasal Obstruction (1); Upper Airway Obstruction (5)
Evidence codes: EXP inferred from experiment; IAGP association of genotype and phenotype; IDA direct assay; IEP expression pattern

Genes annotated directly (11):
- TFPI (tissue factor pathway inhibitor): EXP from CTD PMID:23727623 | treatment, IDA PMID:23727623
- PTGFR (prostaglandin F receptor): EXP from CTD PMID:1219628
- DNASE1 (deoxyribonuclease 1): EXP from CTD PMID:28780505
- CFTR (CF transmembrane conductance regulator): IAGP from ClinVar PMID:10798368
- IL9 (interleukin 9): IEP PMID:14605067
- PLAT (plasminogen activator, tissue type): EXP from CTD PMID:25331496
- MMP1 (matrix metallopeptidase 1): IAGP PMID:19191136
- KIF5B (kinesin family member 5B): IAGP from ClinVar
- GSTP1 (glutathione S-transferase pi 1): severity, IAGP PMID:10919500
- IL10 (interleukin 10): susceptibility, IAGP PMID:17690329
- TCOF1 (treacle ribosome biogenesis factor 1): IAGP from ClinVar PMID:25741868

Further genes annotated to more specific terms (6):
CDK13, GHRH, GHRHR, MT-ND5, NPY, SLC12A2
